Organism: Homo sapiens
Source: Enrichr library ARCHS4 TFs Coexp
Set type: genes whose expression correlates most with the named gene across public RNA-seq samples
Resource: http://amp.pharm.mssm.edu/archs4

Genes (299):
ABCA9 ABCC9 AC007040.11 AC073065.3 ACBD7 ACOT11 ADAMTS4 ADAMTSL3 AFMID AGO3 AL023806.1 AL354828.2 ANKLE1 ANKRD30BP2 ANKRD62 AP005901.1 AP1M1 AP4S1 APOOL ARMC10 ASB3 ASTN2 ATP1A4 ATXN3 BCAS4
BLOC1S6 BNIP3P28 BTBD9 C15orf40 C2CD3 C2orf81 C2orf92 C4BPB C4orf36 C5AR2 CA5A CACNA1A CCDC122 CCDC125 CCDC30 CCNB3P1 CCR4 CCT6B CDHR4 CDKL5 CEACAM22P CENPK CFAP69 CFAP97D1 CHRNA7
CHST12 CHST6 CLN3 CLN5 CMB9-22P13.1 CMC2 CNKSR3 CNR2 COL28A1 CORIN CRYBB2P1 CTD-2245F17.3 CTD-2521M24.4 CYB5R5 CYP46A1 CYSLTR1 DAPK2 DHODH DISP2 EBPL EFCAB11 EFCAB3 F2RL3 FAM110D FAM153CP
FAM221A FAM228B FAM241A FAR2P3 FBXL20 FBXO15 FRMPD1 FTO GABPB2 GADL1 GALR1 GEMIN6 GJC1 GLB1L3 GOSR1 GPR82 GSG1 GSTO2 GTF2IRD2 HAP1 HCAR1 HELB HERC2P5 HERC2P8 HFE
HLA-DQA1 HMGB1P39 HNRNPA1P54 HTN1 HYKK IDO2 IGHVII-30-43 INO80C INSC INTU IZUMO2 KAT7 KB-1980E6.2 KCNE4 KCNG4 KCNK6 KCNV1 KIAA1328 KIF6 KIR3DX1 KLF8 KPNA5 KRTAP9-6 L2HGDH LHFPL5
LINC02210 LRRC37A7P LRRC57 LRTOMT LYPD5 LYRM4 MAPKAPK5 MCF2L2 METTL21A METTL2B MGAT4C MGC2752 MIPOL1 MORN3 MPLKIP MPV17L MRPS17P1 MSH5 MTATP8P2 MTO1 MTRFR MYLK3 NANOG NEK5 NKAP
NMNAT1 NOPCHAP1 NPFFR1 NSRP1 OLA1P2 OLA1P3 OLAH OPA3 OPHN1 OR7D2 OR7E94P ORAI2 ORC4 ORC6 PAAF1 PCDHA4 PCDHA9 PCDHB13 PCSK7 PDE4C PEX26 PGBD4 PIF1 PKD1L2 PLEKHA5
POLR1G POLR2J3 PSPN RAD51D RAET1E RASGRP3 RBMY2FP RDH13 RILPL1 RNFT2 RP1-34L19.1 RP11-10G12.2 RP11-111M22.2 RP11-153I24.5 RP11-153M7.3 RP11-15G8.1 RP11-270M14.1 RP11-286N22.8 RP11-2I17.1 RP11-307A17.2 RP11-308D16.2 RP11-331G2.6 RP11-386I23.1 RP11-484L7.2 RP11-507M3.1
RP11-566K19.12 RP11-586D19.1 RP11-648O15.1 RP11-749H20.3 RP11-74M13.4 RP11-77H9.1 RP5-1000K24.2 RPAP2 RPL29P25 RPP14 RPS6KA5 SBF2 SENP7 SHE SHISA9 SKA1 SLC14A2 SLC16A7 SLC25A16 SLC27A5 SLC35E3 SLC36A2 SLC60A2 SLC9A4 SMAD2
SPACA6 SPATA6L SPC25 SPINK9 SPIRE2 SPRYD4 STK33 SULT1B1 SULT1C2 TBC1D8B TCEANC2 TLCD2 TMC2 TMEM116 TMEM182 TMEM192 TMEM212 TMEM213 TMPRSS11BNL TOGARAM2 TRIM72 TRIM73 TSLIG3C TSPAN10 USP8
WDPCP WTIP XKR9 XPNPEP3 XXBAC-BCX105G6.12 YIPF4 ZBTB20 ZBTB25 ZBTB8A ZBTB8B ZC3H11D ZDHHC24 ZKSCAN3 ZNF169 ZNF225 ZNF26 ZNF268 ZNF283 ZNF320 ZNF347 ZNF37A ZNF37BP ZNF383 ZNF397 ZNF431
ZNF445 ZNF470 ZNF554 ZNF556 ZNF562 ZNF665 ZNF667 ZNF670-ZNF695 ZNF674 ZNF70 ZNF713 ZNF716 ZNF726 ZNF766 ZNF774 ZNF791 ZNF793 ZNF8 ZNF814 ZNF844 ZNF850 ZNF891 ZNF90P3 ZNHIT3

Gene set: ZNF788 human tf ARCHS4 coexpression
